GO term: protein kinase activator activity
Species: Caenorhabditis elegans
Database: Gene Ontology annotations
Description: Binds to and increases the activity of a protein kinase, an enzyme which phosphorylates a protein.
Identifier: GO:0030295
Parent terms: is a kinase activator activity; is a protein kinase regulator activity
Child terms with annotated genes: protein tyrosine kinase activator activity (3); protein serine/threonine kinase activator activity (16)
Aspect: molecular function
Evidence codes: IBA biological aspect of ancestor; IDA direct assay

Genes annotated directly (1):
- tap-1 (TGF-beta-activated kinase 1 and MAP3K7-binding protein 1): enables, IDA (has input mom-4) PMID:10391246; IDA PMID:14960582

Genes annotated directly: enables, IBA (5):
rplp-1 mob-1 mob-3 mob-2 R02C2.1

Further genes annotated to more specific terms (19):
old-2 mnat-1 wrm-1 Y71G12B.27 rheb-1 cit-1.2 cit-1.1 T14E8.2 mop-25.1 cyy-1 cdka-1 strd-1 rict-1 ccnk-1 hen-1 mop-25.2 mop-25.3 cks-1 T26C12.3
